Organism: Homo sapiens
Source: Probes & Drugs

Targets (16):
- ALDH1A1 (aldehyde dehydrogenase 1 family member A1): biochemical pActivity 4.6
- BLM (BLM RecQ like helicase): biochemical pActivity 4.7
- DNMT1 (DNA methyltransferase 1): biochemical pActivity 5.27
- FBXO3 (F-box protein 3): biochemical pActivity 4.8
- FFP: biochemical pActivity 5.0
- KDM4E (lysine demethylase 4E): biochemical pActivity 4.5
- KRAS (KRas proto-oncogene, GTPase): biochemical pActivity 5.13
- L3MBTL1 (L3MBTL histone methyl-lysine binding protein 1): biochemical pActivity 4.4
- MAPT (microtubule associated protein tau): biochemical pActivity 4.4
- MCL1 (MCL1 apoptosis regulator, BCL2 family member): biochemical pActivity 5.59
- PKM (pyruvate kinase M1/2): biochemical pActivity 4.6
- POLB (DNA polymerase beta): biochemical pActivity 5.05
- RECQL (RecQ like helicase): biochemical pActivity 4.53
- TDP1 (tyrosyl-DNA phosphodiesterase 1): biochemical pActivity 4.95
- TGR: biochemical pActivity 5.5
- THRB (thyroid hormone receptor beta): biochemical pActivity 4.3

Compound: PD243737
